ZNF664 human tf ARCHS4 coexpression
Homo sapiens, Enrichr library ARCHS4 TFs Coexp

Set type: genes whose expression correlates most with the named gene across public RNA-seq samples
Resource: http://amp.pharm.mssm.edu/archs4

Genes (299):
GPR107, DDX17, U2AF2, DLST, DAG1, CSDE1, CLTC, GTF3C1, GNB1, GOLM1, NEO1, AP2B1, DDX42, GOLGA2P7, MCCC2, HDGF, SNRNP200, PDIA4, NCKAP1, DAB2IP, TAOK2, WDR5, SREBF2, GNAS, PTPA,
ECPAS, OCRL, MYO5B, CANX, SLC7A1, HNRNPUL1, FAT1, CKAP5, ATXN2L, MDC1, FOXA1, TOMM20, APH1A, KDM5C, EIF4G1, ARHGAP39, UBQLN4, RNF187, SEC16A, TRIM28, CCDC85C, CARM1, PIK3R2, HNRNPK, DDX23,
ICMT, AGR2, SLC6A8, IARS2, DDB1, FUBP3, GNA11, FAM120A, MBTPS1, ACTN4, CLUH, DYNC1H1, GLYR1, DDR1, CELSR1, SHROOM3, NEURL4, ST14, UBA1, UBP1, HDLBP, LSM14B, PRPF8, MFN2, ZDHHC5,
CDH1, PLXNA1, SSRP1, DVL1, ERGIC1, PRKCSH, INCENP, ITPR3, MINK1, CENPB, RAI1, PRRC2B, ANP32A, HYOU1, HUWE1, TBC1D16, CCAR2, YAP1, ACIN1, MTSS2, LARP1, NHSL3, PTBP1, UBTF, CHD4,
MTPN, UBFD1, RALGAPB, ARF3, EIF3B, MPRIP, KDM3B, NUP205, SNRNP70, MAST2, PSMD3, CELSR2, NOMO1, PIP5K1A, SELENOI, ARHGAP35, UPF1, CANT1, TM9SF3, MYH14, STRN4, ZBTB12, ZNF768, SLC39A7, ADIPOR2,
KPNB1, MTOR, GANAB, GTF2I, ZFP91, EIF4B, FASN, EIF4H, CTNNA1, ARHGEF12, SELENON, VAPB, H1-0, ATXN7L3, TRRAP, ILF3, DLG5, ZNF512B, BCL2L2, GBF1, ANKRD52, NSD2, CDS1, ABHD2, TNPO2,
PTPN11, SCAF1, PTPRS, PLCG1, DHX9, CMTM4, TRIP12, PURB, MAZ, SLC22A23, HNRNPA3, CAPRIN1, PYGO2, CERS2, HSP90B1, HNRNPUL2, CHTF8, RNF40, TNPO1, USP5, SEPTIN8, GSR, SUN1, FAM199X, CPSF7,
ERF, PLCB3, PTPRF, NELFB, SUPT6H, ATN1, SND1, PPP1R26, P4HB, KIF1C, TEX261, DYNLL2, NOP9, SENP3, AARS1, FAM168B, INPPL1, TRAF7, UBE2E1, CLSTN1, ATP2A2, CNOT12, ACACA, FOXK2, CEP170B,
DVL3, WIZ, SLC4A2, ABL1, AP1S1, NACC1, SRSF1, LMNB1, HIRA, PTMS, SMG5, MTA1, HNRNPL, SH3GLB2, SMARCD2, LMNB2, NDST1, PLXNB2, BPNT2, RABL6, TEAD1, MLEC, HNRNPU, AFDN, UNC119B,
PES1, LLGL1, TMEM63B, APP, FKBP4, BLTP2, CDK16, YWHAG, RAB5B, FGFRL1, MYO1D, SF3B2, PTPRU, IRAK1, EEF2, NUMA1, FAM168A, ATF4, ZC3H7B, REPIN1, YBX1, SCRIB, IPO7, SLC44A4, NFE2L1,
ZFAND3, CTNND1, FBXL19, INTS1, TAF15, CAPNS1, NONO, USP19, ATP1A1, MYO1C, NUCKS1, PRRC2A, CNOT1, HNRNPUL2-BSCL2, CDC42BPB, ATRN, MTCL2, TBC1D9B, AGPAT3, PLXNB1, YKT6, PANK3, SORT1, AKT1, UBE3C,
EIF2AK1, SKI, GCN1, POM121, SCARB2, MGAT4B, CHD3, SEC61A1, XPOT, JPT2, CSNK1E, SZRD1, KHSRP, PRPF19, MAL2, UBQLN1, CIZ1, FLNB, BAG6, UBAP2L, SMARCD1, PCNX3, SRRM2, CCDC47
